Set: TG(14:0/20:5(5Z,8Z,11Z,14Z,17Z)/18:4(6Z,9Z,12Z,15Z))
Species: Homo sapiens
Database: Harmonizome dataset HMDB Metabolites of Enzymes
Link: http://www.hmdb.ca/metabolites/HMDB42865
Set type: metabolite
Association: protein-metabolite associations by manual literature curation
Measurement: association by literature curation

Genes (34):
- APOA1 (apolipoprotein A1)
- APOA4 (apolipoprotein A4)
- APOA5 (apolipoprotein A5)
- APOB (apolipoprotein B)
- APOC3 (apolipoprotein C3)
- APOE (apolipoprotein E)
- CD36 (CD36 molecule (CD36 blood group))
- CEL (carboxyl ester lipase)
- CES1 (carboxylesterase 1)
- CETP (cholesteryl ester transfer protein)
- CPT1A (carnitine palmitoyltransferase 1A)
- CPT1B (carnitine palmitoyltransferase 1B)
- CPT2 (carnitine palmitoyltransferase 2)
- DGAT1 (diacylglycerol O-acyltransferase 1)
- DGAT2 (diacylglycerol O-acyltransferase 2)
- LIPA (lipase A, lysosomal acid type)
- LIPC (lipase C, hepatic type)
- LIPE (lipase E, hormone sensitive type)
- LIPF (lipase F, gastric type)
- LIPG (lipase G, endothelial type)
- LPL (lipoprotein lipase)
- MGLL (monoglyceride lipase)
- MOGAT1 (monoacylglycerol O-acyltransferase 1)
- MOGAT2 (monoacylglycerol O-acyltransferase 2)
- MOGAT3 (monoacylglycerol O-acyltransferase 3)
- MTTP (microsomal triglyceride transfer protein)
- P4HB (prolyl 4-hydroxylase subunit beta)
- PLB1 (phospholipase B1)
- PNLIP (pancreatic lipase)
- PNLIPRP1 (pancreatic lipase related protein 1)
- PNLIPRP2 (pancreatic lipase related protein 2 (gene/pseudogene))
- PNPLA3 (patatin like domain 3, 1-acylglycerol-3-phosphate O-acyltransferase)
- PNPLA4 (patatin like domain 4, phospholipase and triacylglycerol lipase)
- SLC27A1 (solute carrier family 27 member 1)
